postsynapse
Homo sapiens, Gene Ontology annotations

The part of a synapse that is part of the post-synaptic cell.

Identifier: GO:0098794
Parent terms: is a cellular anatomical structure; part of synapse
Child terms with annotated genes: dendritic spine (177); postsynaptic membrane (315); postsynaptic endocytic zone (11); postsynaptic endosome (20); postsynapse of neuromuscular junction (1); postsynaptic cytosol (27); postsynaptic cytoskeleton (17); postsynaptic specialization (397); postsynaptic Golgi apparatus (7)
Aspect: cellular component
Further genes annotated only to more specific terms: 554
Evidence codes: EXP inferred from experiment; IBA biological aspect of ancestor; IDA direct assay; IEA electronic annotation; IMP mutant phenotype; ISS sequence or structural similarity; NAS non-traceable author statement; TAS traceable author statement

Genes annotated directly (32):
- ABL1 (ABL proto-oncogene 1, non-receptor tyrosine kinase): located in, TAS PMID:24658113
- ADGRB3 (adhesion G protein-coupled receptor B3): is active in, IBA | located in, IEA
- AGER (advanced glycosylation end-product specific receptor): located in, TAS PMID:26224839
- AGO2 (argonaute RISC catalytic component 2): is active in, IDA (part of glutamatergic synapse; part of hippocampal formation) PMID:29735530; IMP (part of glutamatergic synapse; part of hippocampal formation) PMID:29735530
- APP (amyloid beta precursor protein): colocalizes with, IDA (part of glial cell; part of hippocampal formation; part of hippocampal neuron) PMID:25390368
- C1QA (complement C1q A chain): located in, ISS (part of hippocampal formation); IEA
- C1QC (complement C1q C chain): located in, ISS (part of hippocampal formation); IEA
- CHRNA7 (cholinergic receptor nicotinic alpha 7 subunit): located in, TAS PMID:26224839
- DOCK1 (dedicator of cytokinesis 1): is active in, IDA (part of glutamatergic synapse; part of hippocampal formation) PMID:21900250; IMP (part of glutamatergic synapse; part of hippocampal formation) PMID:21900250
- DYNLL2 (dynein light chain LC8-type 2): is active in, IDA (part of glutamatergic synapse; part of hippocampal formation) PMID:22328512; IMP (part of glutamatergic synapse; part of hippocampal formation) PMID:22328512
- EPHB2 (EPH receptor B2): located in, TAS PMID:26224839; IEA
- FXR1 (FMR1 autosomal homolog 1): is active in, IEA | located in, ISS; IEA
- GABRA2 (gamma-aminobutyric acid type A receptor subunit alpha2): is active in, IBA | located in, IEA
- GIT1 (GIT ArfGAP 1): is active in, IBA; IEA | located in, ISS; IEA
- GRIA2 (glutamate ionotropic receptor AMPA type subunit 2): located in, TAS PMID:21221849
- HIP1 (huntingtin interacting protein 1): located in, TAS PMID:20074057
- LIMK1 (LIM domain kinase 1): is active in, IDA (part of glutamatergic synapse; part of hippocampal formation) PMID:25884247; IMP (part of glutamatergic synapse; part of hippocampal formation) PMID:25884247
- METTL5 (methyltransferase 5, N6-adenosine): located in, IDA PMID:31564433; IEA
- NCDN (neurochondrin): is active in, IEA | located in, ISS; IEA
- NLGN1 (neuroligin 1): located in, NAS PMID:14522992
- PRNP (prion protein (Kanno blood group)): located in, TAS PMID:26224839
- RAC1 (Rac family small GTPase 1): is active in, IDA (part of glutamatergic synapse; part of hippocampal formation) PMID:15800193; IMP (part of glutamatergic synapse; part of hippocampal formation) PMID:15800193; IDA (part of glutamatergic synapse; part of hippocampal formation) PMID:24352656; IMP (part of glutamatergic synapse; part of hippocampal formation) PMID:24352656
- RHOA (ras homolog family member A): is active in, IDA (part of glutamatergic synapse; part of hippocampal formation) PMID:21423166; IMP (part of glutamatergic synapse; part of hippocampal formation) PMID:21423166; IDA (part of glutamatergic synapse; part of hippocampal formation) PMID:24352656; IMP (part of glutamatergic synapse; part of hippocampal formation) PMID:24352656
- RHOG (ras homolog family member G): is active in, IDA (part of glutamatergic synapse; part of hippocampal formation) PMID:21900250; IMP (part of glutamatergic synapse; part of hippocampal formation) PMID:21900250
- RPL8 (ribosomal protein L8): is active in, EXP (part of cerebral cortex) PMID:23071613; IDA (part of cerebral cortex) PMID:23071613
- RPLP0 (ribosomal protein lateral stalk subunit P0): is active in, EXP (part of cerebral cortex) PMID:23071613; IDA (part of cerebral cortex) PMID:23071613
- SCRIB (scribble planar cell polarity protein): located in, EXP PMID:15182672; IEA
- SRGAP3 (SLIT-ROBO Rho GTPase activating protein 3): is active in, IDA (part of hippocampal formation) PMID:30123108; IMP (part of hippocampal formation) PMID:30123108
- STX4 (syntaxin 4): is active in, IDA (part of glutamatergic synapse; part of hippocampal formation) PMID:27662481; IMP (part of glutamatergic synapse; part of hippocampal formation) PMID:27662481; IEA | located in, IEA
- SWAP70 (switching B cell complex subunit SWAP70): is active in, IDA (part of hippocampal formation) PMID:30123108; IMP (part of hippocampal formation) PMID:30123108
- SYT17 (synaptotagmin 17): is active in, IDA (part of glutamatergic synapse; part of hippocampal formation) PMID:31387992; IMP (part of glutamatergic synapse; part of hippocampal formation) PMID:31387992
- ZNF804A (zinc finger protein 804A): located in, IDA (part of neural stem cell) PMID:27837918; IEA

Genes annotated directly: located in, IEA (48):
- DRD4 (dopamine receptor D4)
- AKT1 (AKT serine/threonine kinase 1)
- ATG5 (autophagy related 5)
- BEGAIN (brain enriched guanylate kinase associated)
- AP2S1 (adaptor related protein complex 2 subunit sigma 1)
- ARRB2 (arrestin beta 2)
- NPFF (neuropeptide FF-amide peptide precursor)
- P2RX4 (purinergic receptor P2X 4)
- GHRL (ghrelin and obestatin prepropeptide)
- RAB3GAP1 (RAB3 GTPase activating protein catalytic subunit 1)
- LRRK2 (leucine rich repeat kinase 2)
- SLC1A7 (solute carrier family 1 member 7)
- MEF2C (myocyte enhancer factor 2C)
- PRKACA (protein kinase cAMP-activated catalytic subunit alpha)
- P2RX3 (purinergic receptor P2X 3)
- GRIN2A (glutamate ionotropic receptor NMDA type subunit 2A)
- PPP3R1 (protein phosphatase 3 regulatory subunit B, alpha)
- NPAS4 (neuronal PAS domain protein 4)
- GSK3A (glycogen synthase kinase 3 alpha)
- FRMPD4 (FERM and PDZ domain containing 4)
- LRRC7 (leucine rich repeat containing 7)
- P2RX7 (purinergic receptor P2X 7)
- PSEN1 (presenilin 1)
- P2RX2 (purinergic receptor P2X 2)
- WNT5A (Wnt family member 5A)
- ARHGAP44 (Rho GTPase activating protein 44)
- GHSR (growth hormone secretagogue receptor)
- STXBP1 (syntaxin binding protein 1)
- AP2A2 (adaptor related protein complex 2 subunit alpha 2)
- BRAF (B-Raf proto-oncogene, serine/threonine kinase)
- MYH10 (myosin heavy chain 10)
- RASGRF2 (Ras protein specific guanine nucleotide releasing factor 2)
- PRKCG (protein kinase C gamma)
- SNX14 (sorting nexin 14)
- AP2M1 (adaptor related protein complex 2 subunit mu 1)
- EIF4A3 (eukaryotic translation initiation factor 4A3)
- TRIO (trio Rho guanine nucleotide exchange factor)
- GPHN (gephyrin)
- IGF1 (insulin like growth factor 1)
- HOMER1 (homer scaffold protein 1)
- MET (MET proto-oncogene, receptor tyrosine kinase)
- DLG4 (discs large MAGUK scaffold protein 4)
- P2RX5 (purinergic receptor P2X 5)
- EEF2 (eukaryotic translation elongation factor 2)
- BAIAP2 (BAR/IMD domain containing adaptor protein 2)
- HCRT (hypocretin neuropeptide precursor)
- TBC1D24 (TBC1 domain family member 24)
- CUL3 (cullin 3)

Genes annotated directly: is active in, IEA (109):
AP3D1, NEDD8, CPSF2, CPLX1, PFN2, DIXDC1, CPEB4, MOB4, PRKAR2B, CDC42, SHROOM4, CAP1, RMDN3, LATS1, LASP1, PPP1CA, RAPGEF2, SPTB, HTR4, CPLX2, CARMIL3, GNA13, NRGN, CPEB3, SPTBN1,
FGF22, CALR, PPP1CC, ARFGEF2, TRIM47, PUM2, ARHGEF15, UBE2M, RAB17, VPS35, EPB41L3, RTN4, NECAB2, ARPC2, DACT1, ABI3, KIFAP3, LNX1, KIF3B, FGF7, MARK1, ICAM5, PRAF2, WASF1, PRKAR1B,
DNAJB1, MAP1B, PDXP, KIF1B, CTTN, PURA, DSTN, FRRS1L, STAU2, VPS52, BCL11A, SLC29A1, CPT1C, ELAVL1, NAPA, VAPB, CYFIP1, SNX27, SIGMAR1, TFRC, ENAH, ZDHHC5, PRKN, PIK3C3, HIP1R,
EIF4B, JAK2, DDN, DOCK4, DGKQ, PTPN1, CDH1, EIF4E, ATAD1, THY1, RAC3, EIF4EBP2, UBE3B, VASP, CALB1, DBNL, HPCA, ELMO1, DMD, ZDHHC8, NCKIPSD, SH3GL2, WASF3, NCKAP1, ARF6,
CAPN2, CASKIN1, LRFN2, KCTD8, INA, FLNA, DOCK10, FAAH, CRMP1

Genes annotated directly: is active in, IBA (12):
- GABRA1 (gamma-aminobutyric acid type A receptor subunit alpha1)
- GABRA3 (gamma-aminobutyric acid type A receptor subunit alpha3)
- GABRA4 (gamma-aminobutyric acid type A receptor subunit alpha4)
- GABRA5 (gamma-aminobutyric acid type A receptor subunit alpha5)
- GABRA6 (gamma-aminobutyric acid type A receptor subunit alpha6)
- GABRE (gamma-aminobutyric acid type A receptor subunit epsilon)
- GABRG1 (gamma-aminobutyric acid type A receptor subunit gamma1)
- GABRG2 (gamma-aminobutyric acid type A receptor subunit gamma2)
- GABRG3 (gamma-aminobutyric acid type A receptor subunit gamma3)
- PALM (paralemmin)
- STRN (striatin)
- STRN3 (striatin 3)

Genes annotated directly: located in, ISS; IEA (16):
- C9orf72 (C9orf72-SMCR8 complex subunit)
- CYP46A1 (cytochrome P450 family 46 subfamily A member 1)
- DGKI (diacylglycerol kinase iota)
- DTNB (dystrobrevin beta)
- FXR2 (FMR1 autosomal homolog 2)
- GRK2 (G protein-coupled receptor kinase 2)
- GRK3 (G protein-coupled receptor kinase 3)
- MKLN1 (muskelin 1)
- NYX (nyctalopin)
- OPHN1 (oligophrenin 1)
- PDLIM5 (PDZ and LIM domain 5)
- RAB3A (RAB3A, member RAS oncogene family)
- SLC4A10 (solute carrier family 4 member 10)
- SLC6A17 (solute carrier family 6 member 17)
- SMCR8 (SMCR8-C9orf72 complex subunit)
- SRCIN1 (SRC kinase signaling inhibitor 1)

Genes annotated directly: located in, ISS (4):
C1QB, FMR1, ARHGEF7, ZDHHC15

Genes annotated directly: is active in, IBA; IEA (4):
DAG1 RGS7BP STRN4 STX3

Complexes and other annotated entities (20):
- Amyloid-beta protein 42 oligomeric complex: colocalizes with, IDA (part of hippocampal neuron) PMID:25390368 | located in, IDA (part of forebrain) PMID:17251419
- AP-2 Adaptor complex, alpha1 variant: located in, IEA
- AP-2 Adaptor complex, alpha2 variant: located in, IEA
- Glycine receptor complex, GLRA1-GLRB: located in, IEA
- Muscle-type nicotinic acetylcholine receptor complex, alpha1-beta1-delta-epsilon: located in, IEA
- Muscle-type nicotinic acetylcholine receptor complex, alpha1-beta1-delta-gamma: located in, IEA
- Neuronal nicotinic acetylcholine receptor complex, 2xalpha4-3xbeta2: located in, IEA
- Neuronal nicotinic acetylcholine receptor complex, 3xalpha4-2xbeta2: located in, IEA
- Neuronal nicotinic acetylcholine receptor complex, alpha2-beta2: located in, IEA
- Neuronal nicotinic acetylcholine receptor complex, alpha2-beta4: located in, IEA
- Neuronal nicotinic acetylcholine receptor complex, alpha3-alpha5-beta2: located in, IEA
- Neuronal nicotinic acetylcholine receptor complex, alpha3-alpha5-beta4: located in, IEA
- Neuronal nicotinic acetylcholine receptor complex, alpha3-beta2: located in, IEA
- Neuronal nicotinic acetylcholine receptor complex, alpha3-beta4: located in, IEA
- Neuronal nicotinic acetylcholine receptor complex, alpha4-beta4: located in, IEA
- Neuronal nicotinic acetylcholine receptor complex, alpha6-beta4: located in, IEA
- Neuronal nicotinic acetylcholine receptor complex, alpha7: located in, IEA
- Neuronal nicotinic acetylcholine receptor complex, alpha7-beta2: located in, IEA
- Neuronal nicotinic acetylcholine receptor complex, alpha9: located in, IEA
- Neuronal nicotinic acetylcholine receptor complex, alpha9-alpha10: located in, IEA
